absent infundibular recess of third ventricle
Mus musculus, Mouse Genome Informatics, Mammalian Phenotype annotations of single-gene genotypes

absence of the funnel-shaped diverticulum that normally extends downward from the anterior aspect of the floor of the third ventricle into the infundibulum of the hypophysis; the embryonic structure gives rise the neural component of the pituitary (pas nervosa)

Identifier: MP:0013490
Synonyms: absent infundibular recess; absent infundibular recess of 3rd ventricle; absent recessus infundibularis; absent recessus infundibuli
Parent terms: is a abnormal infundibular recess of third ventricle morphology

Genes whose perturbation gives this phenotype (1):
- Nkx2-1 (NK2 homeobox 1): Nkx2-1<tm2Rdl>/Nkx2-1<tm2Rdl> PMID:21345181
